microRNA set: mir-1949
Organism: Rattus norvegicus
Source: miEAA, miRBase Family precursor

microRNAs (1):
rno-mir-1949
